Organism: Rattus norvegicus
Source: Gene Ontology annotations
Aspect: biological process
Evidence codes: IEA electronic annotation; IMP mutant phenotype; ISO sequence orthology; ISS sequence or structural similarity

Genes annotated directly (6):
- Gbp1 (guanylate binding protein 1): involved in, ISO
- Gbp2 (guanylate binding protein 2): involved in, ISS; ISO
- Nlrp1a (NLR family, pyrin domain containing 1A): involved in, IMP PMID:24626226
- Zbp1 (Z-DNA binding protein 1): involved in, ISS; ISO
- Zdhhc5 (zDHHC palmitoyltransferase 5): involved in, ISS; IEA; ISO
- Zdhhc9 (zDHHC palmitoyltransferase 9): involved in, ISO

Genes annotated directly: involved in, IEA; ISO (5):
Casp3, Gbp4, Gbp5, Traf1, Traf2

GO term: positive regulation of pyroptotic inflammatory response
Any process that increases the frequency, rate or extent of a pyroptotic inflammatory response.
Identifier: GO:0140639
Parent terms: is a positive regulation of inflammatory response
Regulates: positively regulates pyroptotic inflammatory response
